microRNA: hsa-miR-507
Species: Homo sapiens
Database: DIANA-TarBase v9

Targets supported by HITS-CLIP (78):
- RPS3A (ribosomal protein S3A)
- FBXO11 (F-box protein 11)
- ZCCHC14 (zinc finger CCHC-type containing 14)
- SOX4 (SRY-box transcription factor 4)
- KMT2D (lysine methyltransferase 2D)
- SORL1 (sortilin related receptor 1)
- CIC (capicua transcriptional repressor)
- COMMD7 (COMM domain containing 7)
- ANKRD17 (ankyrin repeat domain 17)
- PCDH11X (protocadherin 11 X-linked)
- AUTS2 (activator of transcription and developmental regulator AUTS2)
- NDUFS5 (NADH:ubiquinone oxidoreductase subunit S5)
- USP24 (ubiquitin specific peptidase 24)
- ZFAND5 (zinc finger AN1-type containing 5)
- PLXNA4 (plexin A4)
- ADAM10 (ADAM metallopeptidase domain 10)
- DERL2 (derlin 2)
- LIMCH1 (LIM and calponin homology domains 1)
- MAST4 (microtubule associated serine/threonine kinase family member 4)
- NMNAT3 (nicotinamide nucleotide adenylyltransferase 3)
- NCOA3 (nuclear receptor coactivator 3)
- IGF1R (insulin like growth factor 1 receptor)
- LMO2 (LIM domain only 2)
- SLC6A6 (solute carrier family 6 member 6)
- POU3F2 (POU class 3 homeobox 2)
- CHD9 (chromodomain helicase DNA binding protein 9)
- CSRNP3 (cysteine and serine rich nuclear protein 3)
- PAXBP1 (PAX3 and PAX7 binding protein 1)
- ATP6V1E1 (ATPase H+ transporting V1 subunit E1)
- POU6F2 (POU class 6 homeobox 2)
- POGZ (pogo transposable element derived with ZNF domain)
- AAK1 (AP2 associated kinase 1)
- KDM3B (lysine demethylase 3B)
- SOX11 (SRY-box transcription factor 11)
- MARK3 (microtubule affinity regulating kinase 3)
- MBD4 (methyl-CpG binding domain 4, DNA glycosylase)
- KAT6A (lysine acetyltransferase 6A)
- UQCRC2 (ubiquinol-cytochrome c reductase core protein 2)
- DCC (DCC netrin 1 receptor)
- TRIM33 (tripartite motif containing 33)
- ZNF532 (zinc finger protein 532)
- RUNX1T1 (RUNX1 partner transcriptional co-repressor 1)
- TENM4 (teneurin transmembrane protein 4)
- CLASP2 (cytoplasmic linker associated protein 2)
- CACNA2D1 (calcium voltage-gated channel auxiliary subunit alpha2delta 1)
- RNF13 (ring finger protein 13)
- SRRM2 (serine/arginine repetitive matrix 2)
- UNKL (unk like zinc finger)
- HNRNPK (heterogeneous nuclear ribonucleoprotein K)
- PDK2 (pyruvate dehydrogenase kinase 2)
- PROX1 (prospero homeobox 1)
- BTAF1 (B-TFIID TATA-box binding protein associated factor 1)
- FOXK1 (forkhead box K1)
- CAMKV (CaM kinase like vesicle associated)
- POLE4 (DNA polymerase epsilon 4, accessory subunit)
- PTPN4 (protein tyrosine phosphatase non-receptor type 4)
- DGKD (diacylglycerol kinase delta)
- SPTAN1 (spectrin alpha, non-erythrocytic 1)
- VCAN (versican)
- NELL2 (neural EGFL like 2)
- MYCBP2 (MYC binding protein 2)
- DCX (doublecortin)
- ATRAID (all-trans retinoic acid induced differentiation factor)
- MSL1 (MSL complex subunit 1)
- UBTD2 (ubiquitin domain containing 2)
- NPRL3 (NPR3 like, GATOR1 complex subunit)
- IPO5 (importin 5)
- SPRY1 (sprouty RTK signaling antagonist 1)
- ACTG1 (actin gamma 1)
- SECISBP2 (SECIS binding protein 2)
- CCND2 (cyclin D2)
- APC (APC regulator of Wnt signaling pathway)
- PDE1A (phosphodiesterase 1A)
- C5orf24 (chromosome 5 open reading frame 24)
- ACTB (actin beta)
- SRP54 (signal recognition particle 54)
- MACF1 (microtubule actin crosslinking factor 1)
- REV1 (REV1 DNA directed polymerase)

Targets supported by HITS-CLIP, PAR-CLIP (5):
- RAD23B (RAD23 nucleotide excision repair protein B)
- APP (amyloid beta precursor protein)
- RTF1 (RTF1 homolog, Paf1/RNA polymerase II complex component)
- ANKRD50 (ankyrin repeat domain 50)
- KDM5A (lysine demethylase 5A)

Targets supported by PAR-CLIP (146):
ABCE1, ACSS3, ACVR2B, AFF4, AMER1, ANK2, AP1S2, ARIH1, ATP10A, ATP1A1, ATP8B2, ATXN7-1, B4GALT5, BRD3, BTG2, BUB3, C6orf62, CAB39, CBX3, CCN1, CELF1, CELF2, CFL2, CHRNA10, CIT,
CLMP, CNOT1, COL9A1, COPS6, CRACDL, CTNND1, CUZD1, DAG1, DCTN5, DDX3X, DDX6, DHX36, DNAH11, DST, DTYMK, EIF4G2, EIF5B, ELAC2, ELK3, ENAH, EPB41L4B, ERI1, FAM110C, FASTKD1, FBXL4,
FER, FLNA, G3BP2, GJB6, GMPS, GOLGA3, GON4L, GRIP1, GSPT2, GULP1, H1-2, HAS2, HECTD1, HOOK3, IGF2BP1, IPO7, KIAA1586, KMT2C, KMT5B, LARP4, LIN9, LRP6, LRRC2, LRRC58, LRRN1,
MARCHF6, MARS1, MBNL1, MCM4, MDM2, MKI67, MTMR9, MYH13, MYO7A, NHLRC3, NHSL2, NUP153, PABPC4, PAWR, PDP2, PHLPP2, PIK3C3, PLS3, POLR3A, PRKAA1, PRRG1, PTGDR, QKI, RAB1A, RAB23,
RABGEF1, RANBP6, RAP1A, RAP2C, RBBP6, RBM39, RNF141, RPL4, RPS16, RPS6KB1, SELENOT, SESN3, SHISA9, SIRT1, SLC4A7, SMAD5, SOCS2, SOX21, SPECC1L, SPOCD1, SPTBN1, TCP1, THBS1, TPT1, TRIT1,
TRPS1, TXNRD1, UGCG, USP15, VARS1, VPS13A, WDR26, XKR6, YEATS4, YIPF4, YOD1, ZBTB20, ZBTB5, ZFP1, ZFTA, ZKSCAN1, ZNF292, ZNF367, ZNF681, ZNF711, ZNF85
